microRNA set: ubiquitin-dependent protein catabolic process via the multivesicular body sorting pathway (GO:0043162)
Species: Homo sapiens
Database: miEAA, GO Annotations indirect mature

microRNAs (533):
hsa-let-7b-5p hsa-miR-1-3p hsa-miR-103a-3p hsa-miR-106a-5p hsa-miR-106b-5p hsa-miR-107 hsa-miR-10a-5p hsa-miR-10b-5p hsa-miR-1185-5p hsa-miR-1199-5p hsa-miR-1224-3p hsa-miR-1225-3p hsa-miR-1227-3p hsa-miR-1228-3p hsa-miR-1228-5p hsa-miR-1233-3p hsa-miR-124-3p hsa-miR-1247-3p hsa-miR-1249-5p hsa-miR-1253 hsa-miR-1255a hsa-miR-1255b-5p hsa-miR-1256 hsa-miR-125b-5p hsa-miR-126-5p
hsa-miR-1260a hsa-miR-1260b hsa-miR-1273h-3p hsa-miR-1273h-5p hsa-miR-1275 hsa-miR-128-3p hsa-miR-1281 hsa-miR-129-5p hsa-miR-1290 hsa-miR-1292-3p hsa-miR-1294 hsa-miR-1296-3p hsa-miR-1303 hsa-miR-1306-5p hsa-miR-130a-3p hsa-miR-130b-3p hsa-miR-1323 hsa-miR-1324 hsa-miR-133a-3p hsa-miR-133b hsa-miR-141-3p hsa-miR-141-5p hsa-miR-142-3p hsa-miR-147a hsa-miR-148a-3p
hsa-miR-148b-3p hsa-miR-149-3p hsa-miR-150-5p hsa-miR-152-3p hsa-miR-155-5p hsa-miR-15a-5p hsa-miR-15b-5p hsa-miR-16-1-3p hsa-miR-16-5p hsa-miR-17-5p hsa-miR-181a-2-3p hsa-miR-181a-5p hsa-miR-181b-5p hsa-miR-181c-5p hsa-miR-181d-5p hsa-miR-1825 hsa-miR-1827 hsa-miR-183-3p hsa-miR-185-3p hsa-miR-186-3p hsa-miR-186-5p hsa-miR-18a-5p hsa-miR-1915-3p hsa-miR-193b-3p hsa-miR-194-3p
hsa-miR-195-5p hsa-miR-199a-5p hsa-miR-199b-5p hsa-miR-19a-3p hsa-miR-19b-3p hsa-miR-205-3p hsa-miR-20a-5p hsa-miR-20b-3p hsa-miR-20b-5p hsa-miR-216a-3p hsa-miR-219a-1-3p hsa-miR-223-3p hsa-miR-223-5p hsa-miR-2278 hsa-miR-2355-3p hsa-miR-2467-3p hsa-miR-25-3p hsa-miR-25-5p hsa-miR-26b-5p hsa-miR-28-5p hsa-miR-2909 hsa-miR-296-5p hsa-miR-298 hsa-miR-301a-3p hsa-miR-301b-3p
hsa-miR-302a-3p hsa-miR-302b-3p hsa-miR-302c-3p hsa-miR-302d-3p hsa-miR-302e hsa-miR-3065-3p hsa-miR-30a-3p hsa-miR-30b-3p hsa-miR-30c-1-3p hsa-miR-30c-2-3p hsa-miR-30c-5p hsa-miR-30d-3p hsa-miR-30e-3p hsa-miR-31-3p hsa-miR-3122 hsa-miR-3124-3p hsa-miR-3135a hsa-miR-3136-3p hsa-miR-3137 hsa-miR-3139 hsa-miR-3144-5p hsa-miR-3154 hsa-miR-3166 hsa-miR-3167 hsa-miR-3174
hsa-miR-3175 hsa-miR-3179 hsa-miR-3182 hsa-miR-3189-5p hsa-miR-3190-5p hsa-miR-3191-3p hsa-miR-32-3p hsa-miR-32-5p hsa-miR-3202 hsa-miR-323b-5p hsa-miR-324-3p hsa-miR-328-3p hsa-miR-329-3p hsa-miR-331-3p hsa-miR-339-5p hsa-miR-33a-5p hsa-miR-340-5p hsa-miR-34a-5p hsa-miR-34b-3p hsa-miR-34c-3p hsa-miR-34c-5p hsa-miR-3606-5p hsa-miR-3613-3p hsa-miR-3614-5p hsa-miR-3617-3p
hsa-miR-3619-3p hsa-miR-362-3p hsa-miR-3622a-3p hsa-miR-3622b-3p hsa-miR-363-3p hsa-miR-3646 hsa-miR-3652 hsa-miR-3662 hsa-miR-3665 hsa-miR-3666 hsa-miR-3667-3p hsa-miR-367-3p hsa-miR-3672 hsa-miR-3674 hsa-miR-3678-3p hsa-miR-3679-5p hsa-miR-3681-3p hsa-miR-3689a-3p hsa-miR-3689b-3p hsa-miR-3689c hsa-miR-3689d hsa-miR-3691-5p hsa-miR-3692-3p hsa-miR-371a-5p hsa-miR-371b-5p
hsa-miR-372-3p hsa-miR-372-5p hsa-miR-373-3p hsa-miR-373-5p hsa-miR-375-3p hsa-miR-376a-2-5p hsa-miR-376b-5p hsa-miR-376c-5p hsa-miR-377-5p hsa-miR-378a-3p hsa-miR-378b hsa-miR-378c hsa-miR-378d hsa-miR-378e hsa-miR-378f hsa-miR-378h hsa-miR-378i hsa-miR-383-3p hsa-miR-3909 hsa-miR-3911 hsa-miR-3912-5p hsa-miR-3913-5p hsa-miR-3924 hsa-miR-3926 hsa-miR-3928-3p
hsa-miR-3929 hsa-miR-3934-5p hsa-miR-3935 hsa-miR-3937 hsa-miR-3941 hsa-miR-3974 hsa-miR-410-5p hsa-miR-421 hsa-miR-422a hsa-miR-424-5p hsa-miR-4252 hsa-miR-4262 hsa-miR-4269 hsa-miR-4271 hsa-miR-4276 hsa-miR-4278 hsa-miR-4282 hsa-miR-4295 hsa-miR-4297 hsa-miR-4302 hsa-miR-4303 hsa-miR-4310 hsa-miR-432-5p hsa-miR-4327 hsa-miR-4330
hsa-miR-4421 hsa-miR-4430 hsa-miR-4433a-3p hsa-miR-4446-5p hsa-miR-4447 hsa-miR-4449 hsa-miR-4452 hsa-miR-4457 hsa-miR-4468 hsa-miR-4472 hsa-miR-4476 hsa-miR-4478 hsa-miR-4486 hsa-miR-4487 hsa-miR-4492 hsa-miR-4498 hsa-miR-449a hsa-miR-449b-5p hsa-miR-4505 hsa-miR-450a-1-3p hsa-miR-4514 hsa-miR-4519 hsa-miR-4524b-3p hsa-miR-4525 hsa-miR-4534
hsa-miR-454-3p hsa-miR-455-3p hsa-miR-4637 hsa-miR-4638-3p hsa-miR-4645-5p hsa-miR-4649-3p hsa-miR-4649-5p hsa-miR-4652-5p hsa-miR-4659a-3p hsa-miR-4659b-3p hsa-miR-4665-5p hsa-miR-4667-5p hsa-miR-4668-3p hsa-miR-4671-3p hsa-miR-4673 hsa-miR-4676-5p hsa-miR-4684-5p hsa-miR-4690-5p hsa-miR-4692 hsa-miR-4693-3p hsa-miR-4697-3p hsa-miR-4698 hsa-miR-4700-5p hsa-miR-4709-5p hsa-miR-4710
hsa-miR-4714-3p hsa-miR-4722-5p hsa-miR-4723-5p hsa-miR-4725-3p hsa-miR-4728-5p hsa-miR-4731-5p hsa-miR-4739 hsa-miR-4747-5p hsa-miR-4752 hsa-miR-4755-5p hsa-miR-4756-3p hsa-miR-4758-3p hsa-miR-4768-3p hsa-miR-4771 hsa-miR-4772-3p hsa-miR-4775 hsa-miR-4778-3p hsa-miR-4786-5p hsa-miR-4789-3p hsa-miR-4789-5p hsa-miR-4793-3p hsa-miR-4795-3p hsa-miR-4797-5p hsa-miR-4800-3p hsa-miR-4802-5p
hsa-miR-483-3p hsa-miR-484 hsa-miR-485-5p hsa-miR-488-3p hsa-miR-493-5p hsa-miR-494-3p hsa-miR-494-5p hsa-miR-497-5p hsa-miR-5001-5p hsa-miR-5002-5p hsa-miR-5006-3p hsa-miR-500a-3p hsa-miR-500b-3p hsa-miR-5010-5p hsa-miR-505-5p hsa-miR-508-5p hsa-miR-5089-5p hsa-miR-509-5p hsa-miR-5094 hsa-miR-512-3p hsa-miR-513c-5p hsa-miR-514b-5p hsa-miR-5186 hsa-miR-518c-5p hsa-miR-5193
hsa-miR-5196-5p hsa-miR-519a-3p hsa-miR-519b-3p hsa-miR-519c-3p hsa-miR-519d-3p hsa-miR-520a-3p hsa-miR-520b-3p hsa-miR-520c-3p hsa-miR-520d-3p hsa-miR-520e-3p hsa-miR-520g-3p hsa-miR-520h hsa-miR-526b-3p hsa-miR-526b-5p hsa-miR-532-3p hsa-miR-541-3p hsa-miR-544b hsa-miR-548aa hsa-miR-548ae-3p hsa-miR-548ah-3p hsa-miR-548aj-3p hsa-miR-548am-3p hsa-miR-548ap-3p hsa-miR-548aq-3p hsa-miR-548e-5p
hsa-miR-548j-3p hsa-miR-548m hsa-miR-548o-3p hsa-miR-548s hsa-miR-548t-3p hsa-miR-548x-3p hsa-miR-552-3p hsa-miR-555 hsa-miR-5581-5p hsa-miR-5582-3p hsa-miR-5582-5p hsa-miR-5586-3p hsa-miR-5587-5p hsa-miR-5589-3p hsa-miR-5589-5p hsa-miR-5681a hsa-miR-5692a hsa-miR-5698 hsa-miR-5699-3p hsa-miR-5699-5p hsa-miR-571 hsa-miR-575 hsa-miR-5787 hsa-miR-590-3p hsa-miR-591
hsa-miR-593-3p hsa-miR-603 hsa-miR-6077 hsa-miR-6086 hsa-miR-6134 hsa-miR-615-3p hsa-miR-616-5p hsa-miR-6165 hsa-miR-619-5p hsa-miR-624-3p hsa-miR-625-5p hsa-miR-640 hsa-miR-642a-5p hsa-miR-644a hsa-miR-6499-3p hsa-miR-6500-3p hsa-miR-6501-3p hsa-miR-6502-3p hsa-miR-6504-3p hsa-miR-6506-5p hsa-miR-6509-3p hsa-miR-6510-5p hsa-miR-6512-3p hsa-miR-6513-5p hsa-miR-6515-5p
hsa-miR-6516-5p hsa-miR-652-3p hsa-miR-654-5p hsa-miR-655-5p hsa-miR-659-3p hsa-miR-660-3p hsa-miR-661 hsa-miR-663b hsa-miR-665 hsa-miR-6715b-5p hsa-miR-6720-5p hsa-miR-6724-5p hsa-miR-6729-5p hsa-miR-6730-5p hsa-miR-6731-5p hsa-miR-6732-3p hsa-miR-6733-3p hsa-miR-6734-3p hsa-miR-6736-3p hsa-miR-6740-3p hsa-miR-6744-5p hsa-miR-6746-5p hsa-miR-6748-3p hsa-miR-6749-3p hsa-miR-6751-3p
hsa-miR-6755-5p hsa-miR-676-3p hsa-miR-6760-3p hsa-miR-6764-5p hsa-miR-6765-3p hsa-miR-6768-5p hsa-miR-6770-5p hsa-miR-6771-3p hsa-miR-6773-5p hsa-miR-6777-3p hsa-miR-6777-5p hsa-miR-6778-3p hsa-miR-6779-5p hsa-miR-6780a-3p hsa-miR-6780a-5p hsa-miR-6780b-5p hsa-miR-6783-5p hsa-miR-6784-3p hsa-miR-6785-5p hsa-miR-6786-3p hsa-miR-6787-3p hsa-miR-6788-5p hsa-miR-6789-5p hsa-miR-6793-3p hsa-miR-6797-5p
hsa-miR-6799-5p hsa-miR-6800-3p hsa-miR-6804-3p hsa-miR-6804-5p hsa-miR-6805-5p hsa-miR-6807-5p hsa-miR-6808-5p hsa-miR-6810-5p hsa-miR-6818-3p hsa-miR-6818-5p hsa-miR-6824-5p hsa-miR-6825-5p hsa-miR-6838-5p hsa-miR-6841-5p hsa-miR-6846-5p hsa-miR-6847-5p hsa-miR-6848-5p hsa-miR-6849-3p hsa-miR-6851-5p hsa-miR-6852-3p hsa-miR-6852-5p hsa-miR-6862-3p hsa-miR-6864-3p hsa-miR-6866-5p hsa-miR-6870-5p
hsa-miR-6873-5p hsa-miR-6876-5p hsa-miR-6880-3p hsa-miR-6880-5p hsa-miR-6881-3p hsa-miR-6883-5p hsa-miR-6884-5p hsa-miR-6888-5p hsa-miR-6889-5p hsa-miR-6890-3p hsa-miR-6893-5p hsa-miR-6895-3p hsa-miR-7-5p hsa-miR-708-5p hsa-miR-7106-5p hsa-miR-7108-5p hsa-miR-7109-3p hsa-miR-7111-3p hsa-miR-7111-5p hsa-miR-7151-3p hsa-miR-7152-5p hsa-miR-7155-3p hsa-miR-7157-5p hsa-miR-7160-5p hsa-miR-7162-3p
hsa-miR-744-5p hsa-miR-7515 hsa-miR-759 hsa-miR-762 hsa-miR-765 hsa-miR-766-3p hsa-miR-766-5p hsa-miR-769-5p hsa-miR-7703 hsa-miR-7847-3p hsa-miR-7850-5p hsa-miR-7851-3p hsa-miR-7854-3p hsa-miR-7977 hsa-miR-8056 hsa-miR-8064 hsa-miR-8065 hsa-miR-8082 hsa-miR-8085 hsa-miR-8089 hsa-miR-8485 hsa-miR-876-5p hsa-miR-877-3p hsa-miR-877-5p hsa-miR-887-5p
hsa-miR-888-5p hsa-miR-9-5p hsa-miR-92a-3p hsa-miR-92b-3p hsa-miR-93-5p hsa-miR-935 hsa-miR-939-3p hsa-miR-940
